GO term: THO complex
Species: Xenopus laevis
Database: Gene Ontology annotations
Description: The THO complex is a nuclear complex that is required for transcription elongation through genes containing tandemly repeated DNA sequences. The THO complex is also part of the TREX (TRanscription EXport) complex that is involved in coupling transcription to export of mRNAs to the cytoplasm. In S. cerevisiae, it is composed of four subunits: Hpr1p, Tho2p, Thp1p, and Mft1p, while the human complex is composed of 7 subunits.
Identifier: GO:0000347
Parent terms: is a nuclear protein-containing complex
Child terms with annotated genes: THO complex part of transcription export complex (1)
Aspect: cellular component
Evidence codes: IEA electronic annotation

Genes annotated directly (2):
- thoc2.L (THO complex 2 L homeolog): part of, IEA
- thoc2.S (THO complex 2 S homeolog): part of, IEA

Further genes annotated to more specific terms (1):
thoc7.S
